Disease: Zollinger-Ellison syndrome
Species: Caenorhabditis elegans
Database: Alliance of Genome Resources disease annotations
Description: A syndrome that is characterized by the development of a one or more tumors (gastrinoma) in the pancreas, duodenum, or both that secrete excessive levels of gastrin, a hormone that stimulates production of acid by the stomach.
Identifier: DOID:0050782
Parent terms: is a peptic ulcer disease; is a stomach disease; is a Paraneoplastic Endocrine Syndromes; is a Gastrointestinal Neoplasms
Evidence codes: IEA electronic annotation

Associated genes (2):
- rme-2 (EGF-like domain-containing protein): implicated via orthology, IEA based on EGF (Hsa)
- daf-2 (Insulin-like receptor subunit beta;Protein kinase domain-containing protein;receptor protein-tyrosine kinase): marker via orthology, IEA based on IGF1R (Hsa)
